# apical dendrite arborization

Organism: Mus musculus
Source: Gene Ontology annotations
Aspect: biological process
Evidence codes: IMP mutant phenotype

The process in which the anatomical structures of a dendritic tree are generated on the apical neuron side and organized into dendritic branches.

Genes annotated directly (1):
- Cc2d1a (coiled-coil and C2 domain containing 1A): acts upstream of or within, IMP (part of learning or memory; part of long-term synaptic potentiation; occurs in neuron; occurs in hippocampus) PMID:26826102

Identifier: GO:0150023
Parent terms: is a dendrite arborization; is a apical dendrite morphogenesis
